CLPB
Homo sapiens, Harmonizome dataset Hub Proteins Protein-Protein Interactions

ClpB homolog, mitochondrial AAA ATPase chaperonin. This gene belongs to the ATP-ases associated with diverse cellular activities (AAA+) superfamily. Members of this superfamily form ring-shaped homo-hexamers and have highly conserved ATPase domains that are involved in various processes including DNA replication, protein degradation and reactivation of misfolded proteins. All members of this family hydrolyze ATP through their AAA+ domains and use the energy generated through ATP hydrolysis to exert mechanical force on their substrates. In addition to an AAA+ domain, the protein encoded by this gene contains a C-terminal D2 domain, which is characteristic of the AAA+ subfamily of Caseinolytic peptidases to which this protein belongs. It cooperates with Hsp70 in the disaggregation of protein aggregates. Allelic variants of this gene are associated with 3-methylglutaconic aciduria, which causes cataracts and neutropenia. Alternative splicing results in multiple transcript variants. [provided by RefSeq, Apr 2015] (NCBI Entrez Gene Database, 81570)

Link: http://www.ncbi.nlm.nih.gov/gene/81570
Set type: hub protein
Association: protein-hub protein associations from aggregated protein-protein interaction data
Measurement: association by data aggregation

Genes (412):
FOSL1, LEPROT, RIMS1, CST6, TOP1, ACTL6A, LSM2, NMT1, VPS8, DPH3, STAM2, ORC4, RYBP, TRIM21, SUPT20H, EFEMP2, VMA22, UBA2, DKC1, ACTR5, FURIN, AASDHPPT, UTP18, C4A, SQSTM1,
CFDP1, DSN1, RPH3AL, MCM5, NUP133, RPA1, ACVRL1, SLC17A1, SDHA, CHCHD4, MCM4, ENG, COG8, SNW1, ABCC8, CHEK1, SH2D3A, NOP56, RABIF, TPP1, SIN3A, HSCB, SSBP3, PFDN1, PPAN,
SNF8, MEAF6, MRPS5, RTN1, RNR2, ECM1, PRPF6, TXNIP, EXOSC10, KLRC3, NFYC, PRPF40A, SUPT3H, CD40LG, GFM1, HSPBP1, RIC1, NAT1, UCHL3, TDP1, EFTUD2, GPR65, SHC1, EPHA3, TTK,
VCP, CLPX, TSPAN13, RIOK2, TAF1, MRM1, WDR18, SPP1, ALG1, CYLD, VTA1, POLR2I, GAS1, TSR1, NOP14, CEP135, DNAJB6, BIN2, CCT8, PIK3R4, SEC13, ORC6, PDX1, SIRT2, PSMD4,
PPT1, YBX1, MAN2B1, KRI1, NSG2, TTC3, RCL1, ACTR8, CWC27, SUPT4H1, PRPF8, LSP1, ABCF1, BEX3, MVP, POP1, PRPF31, YAP1, SLC29A1, WDR43, MGA, UVRAG, IL2RG, NAA25, SEC24B,
LSM6, SMARCE1, DHX8, XPO1, URB1, UTP4, POLH, GLG1, ACSL5, RPSA, CCR4, MRPL37, ABCC4, TAF5, SPSB1, TEX10, COL4A1, NOL6, SWT1, PSMD12, ATM, CA6, SLC1A2, POLR1G, ELP1,
SRCAP, DCTN2, ATG2A, ORC3, ATP6V1E1, TAP1, PSMD13, ELP2, CNOT1, ESF1, PPP4R3B, MORF4L1, OLA1, IDH2, BDH1, HAT1, TAF9, TRPC1, CDC73, SMC1A, OGG1, DNA2, MRPL50, HK2, WDR36,
NCBP1, BNIP3L, COQ9, PAF1, PYCARD, ADIPOQ, TRPC5, NR0B2, DUT, SMC3, SNRPD3, PSMC1, MRGBP, FPR3, CWC22, COP1, WDR26, FOXG1, DMAP1, OSBPL10, COG6, HGS, MATR3, DMTF1, PIF1,
BTS1, RNR4, GCN1, STK24, NSMCE3, UBE4B, POT1, NTSR2, PRRC2A, TRIM24, ABCC10, RAD51, CHD1, CTH, PUS1, SART1, ABCC1, POLR2E, ALAS1, NET1, MCM2, EXOSC8, JAKMIP1, CAP2, SNRPC,
CYTH1, RTF1, THOC2, CDC37, TTF2, ANO1, PUS7, PTBP3, VWF, GPT2, APPBP2, MDFI, SMAD1, FARP1, TAFAZZIN, SRF, USP18, UBA1, PROKR1, RAD54B, EIF3B, CDC20, EXOSC7, GINS3, ECM2,
NAP1L3, SUGT1, RO60, EPC1, TARBP1, USP7, UGP2, COPS6, CCT4, PPIP5K1, PLAA, MMS19, OGFOD1, TRX-CAT1-3, HIRA, DDX19B, USP30, RPN2, NR4A2, VAC14, NABP1, MRPL10, TBCE, GAS5, LSM5,
RPL7A, CA1, AHSA2P, PLG, SETD2, HK1, SF3B1, GINS2, SRSF5, ETS2, LSG1, GLUD1, THRB, PWP1, SRRM2, TFIP11, ECPAS, RNF20, INO80, MSI1, TRMT10C, TES, SNRNP200, COG7, NCOA1,
CD226, EEF1A1, PFKFB3, MTREX, SLTM, PSMD7, CAP1, POLR2A, TAF13, THEMIS, PIKFYVE, ATR, RHOA, TXN2, PRDM1, DIS3, LSM3, MYO5A, ISM1, RPF2, MEF2A, GSG1, SRP14, UBE2V2, PSPC1,
TLE5, NOP2, RFC1, CD1A, URB2, CIAPIN1, ORC5, NDC80, VSX2, MDH1, PDCD11, TOM1, SEM1, EAF1, ORC1, PSMD11, LRG1, SPPL3, OSGEP, PSMD6, GLI2, TXNDC11, PEBP1, STOML1, EXOSC6,
SACM1L, PSMD3, SCARA3, PSMD14, TOP2A, FAR1, MED31, SYVN1, ACO1, NUP107, HHATL, MED14, SOCS1, SRP68, PIK3AP1, TEAD2, TBL3, EDC3, H1-10, CHEK2, GAR1, POMP, TPSAB1, NOP58, LRP1,
RPL7AP7, STIP1, DIAPH3, CHRD, EARS2, INO80B, ATP1A3, CLPS, TRPS1, ATG3, DHX15, EXOSC9, RPA2, SKIC2, MRPL17, CRNKL1, MRC1, CDC34, CCT6A, PDCD1, PFKM, TIMM8A, FRS2, PUM3, MSH6,
RPN1, HEATR1, BYSL, PRPF3, ARPC1A, CACNB3, ITPR1, RET, MCM3, SMAD9, SUPT16H, TRAPPC5
